GO term: phosphotransferase activity, phosphate group as acceptor
Species: Caenorhabditis elegans
Database: Gene Ontology annotations
Description: Catalysis of the transfer of a phosphorus-containing group from one compound (donor) to a phosphate group (acceptor).
Identifier: GO:0016776
Parent terms: is a transferase activity, transferring phosphorus-containing groups
Child terms with annotated genes: inositol-1,3,4,5,6-pentakisphosphate kinase activity (1); inositol hexakisphosphate kinase activity (5); diphosphoinositol pentakisphosphate kinase activity (1); nucleoside diphosphate kinase activity (3); phosphomevalonate kinase activity (1); nucleoside triphosphate adenylate kinase activity (2); deoxynucleoside phosphate kinase activity, ATP as phosphate donor (3); nucleoside monophosphate kinase activity (11)
Aspect: molecular function
Evidence codes: IEA electronic annotation

Genes annotated directly (3):
- let-754 (Adenylate kinase): enables, IEA
- C29F7.3 (UMP-CMP kinase 1): enables, IEA
- F40F8.1 (UMP-CMP kinase;UMP-CMP kinase 2): enables, IEA

Further genes annotated to more specific terms (17):
dlg-1, dtmk-1, E02H1.6, F13E6.2, F30A10.3, F32D8.13, F38B2.4, F38E11.6, F46F11.1, guk-1, lfe-2, magi-1, ndk-1, T20F7.3, Y22D7AR.6, Y48G8AL.15, ZK673.2
